# PMC7852281-TBSD A 1874532 SM2237.xlsx-Apoptosis-TP53 TP53

Organism: Homo sapiens
Source: Enrichr library Rummagene transcription factors
Set type: gene sets mined from supplementary tables of open-access papers
Resource: https://rummagene.com/

Genes (140):
- ADD1 (adducin 1)
- SPTAN1 (spectrin alpha, non-erythrocytic 1)
- DAPK3 (death associated protein kinase 3)
- PSMA1 (proteasome 20S subunit alpha 1)
- TP73 (tumor protein p73)
- CASP6 (caspase 6)
- YWHAB (tyrosine 3-monooxygenase/tryptophan 5-monooxygenase activation protein beta)
- YWHAZ (tyrosine 3-monooxygenase/tryptophan 5-monooxygenase activation protein zeta)
- CD14 (CD14 molecule)
- FAS (Fas cell surface death receptor)
- PSME2 (proteasome activator subunit 2)
- PSMB9 (proteasome 20S subunit beta 9)
- PSMA4 (proteasome 20S subunit alpha 4)
- BCL2L1 (BCL2 like 1)
- DCC (DCC netrin 1 receptor)
- PSMA6 (proteasome 20S subunit alpha 6)
- RPS27A (ribosomal protein S27a)
- CASP3 (caspase 3)
- KPNB1 (karyopherin subunit beta 1)
- TJP2 (tight junction protein 2)
- PSMC1 (proteasome 26S subunit, ATPase 1)
- PSMC3 (proteasome 26S subunit, ATPase 3)
- UBA52 (ubiquitin A-52 residue ribosomal protein fusion product 1)
- BCAP31 (B cell receptor associated protein 31)
- PSMA3 (proteasome 20S subunit alpha 3)
- TNFRSF10B (TNF receptor superfamily member 10b)
- TFDP3 (transcription factor Dp family member 3)
- BAX (BCL2 associated X, apoptosis regulator)
- GZMH (granzyme H)
- STK24 (serine/threonine kinase 24)
- PSMC6 (proteasome 26S subunit, ATPase 6)
- STK26 (serine/threonine kinase 26)
- FNTA (farnesyltransferase, CAAX box, subunit alpha)
- HMGB2 (high mobility group box 2)
- PLEC (plectin)
- DSG1 (desmoglein 1)
- TNFRSF10A (TNF receptor superfamily member 10a)
- FADD (Fas associated via death domain)
- CDH1 (cadherin 1)
- PSMD9 (proteasome 26S subunit, non-ATPase 9)
- CASP8 (caspase 8)
- TICAM1 (TIR domain containing adaptor molecule 1)
- UNC5B (unc-5 netrin receptor B)
- APC (APC regulator of Wnt signaling pathway)
- STAT3 (signal transducer and activator of transcription 3)
- MAPK8 (mitogen-activated protein kinase 8)
- APPL1 (adaptor protein, phosphotyrosine interacting with PH domain and leucine zipper 1)
- CLSPN (claspin)
- TNFRSF10D (TNF receptor superfamily member 10d)
- LY96 (lymphocyte antigen 96)
- PSMB8 (proteasome 20S subunit beta 8)
- BAK1 (BCL2 antagonist/killer 1)
- OPA1 (OPA1 mitochondrial dynamin like GTPase)
- PSMB4 (proteasome 20S subunit beta 4)
- PSMD7 (proteasome 26S subunit, non-ATPase 7)
- YWHAE (tyrosine 3-monooxygenase/tryptophan 5-monooxygenase activation protein epsilon)
- PSMD1 (proteasome 26S subunit, non-ATPase 1)
- PSMB10 (proteasome 20S subunit beta 10)
- YWHAH (tyrosine 3-monooxygenase/tryptophan 5-monooxygenase activation protein eta)
- CASP7 (caspase 7)
- HMGB1 (high mobility group box 1)
- PSMA8 (proteasome 20S subunit alpha 8)
- CTNNB1 (catenin beta 1)
- BMX (BMX non-receptor tyrosine kinase)
- TP53BP2 (tumor protein p53 binding protein 2)
- PSME3 (proteasome activator subunit 3)
- PSMA2 (proteasome 20S subunit alpha 2)
- PSMB7 (proteasome 20S subunit beta 7)
- YWHAQ (tyrosine 3-monooxygenase/tryptophan 5-monooxygenase activation protein theta)
- PTK2 (protein tyrosine kinase 2)
- PSMC4 (proteasome 26S subunit, ATPase 4)
- PRKCQ (protein kinase C theta)
- GSN (gelsolin)
- PSMB5 (proteasome 20S subunit beta 5)
- ARHGAP10 (Rho GTPase activating protein 10)
- PSMF1 (proteasome inhibitor subunit 1)
- TICAM2 (TIR domain containing adaptor molecule 2)
- AKT1 (AKT serine/threonine kinase 1)
- DSP (desmoplakin)
- PKP1 (plakophilin 1)
- AKT2 (AKT serine/threonine kinase 2)
- PSMD12 (proteasome 26S subunit, non-ATPase 12)
- TRADD (TNFRSF1A associated via death domain)
- DYNLL1 (dynein light chain LC8-type 1)
- DBNL (drebrin like)
- MAPK3 (mitogen-activated protein kinase 3)
- BMF (Bcl2 modifying factor)
- CASP9 (caspase 9)
- PAK2 (p21 (RAC1) activated kinase 2)
- PPP1R13B (protein phosphatase 1 regulatory subunit 13B)
- PSMD11 (proteasome 26S subunit, non-ATPase 11)
- PSMC5 (proteasome 26S subunit, ATPase 5)
- DYNLL2 (dynein light chain LC8-type 2)
- TNFRSF10C (TNF receptor superfamily member 10c)
- PSMD10 (proteasome 26S subunit, non-ATPase 10)
- DSG2 (desmoglein 2)
- UBC (ubiquitin C)
- FASLG (Fas ligand)
- ROCK1 (Rho associated coiled-coil containing protein kinase 1)
- BIRC8 (baculoviral IAP repeat containing 8)
- BID (BH3 interacting domain death agonist)
- C1QBP (complement C1q binding protein)
- TLR4 (toll like receptor 4)
- MAPK1 (mitogen-activated protein kinase 1)
- VIM (vimentin)
- MAPT (microtubule associated protein tau)
- PSMD13 (proteasome 26S subunit, non-ATPase 13)
- PSMB1 (proteasome 20S subunit beta 1)
- DNM1L (dynamin 1L)
- PSMB6 (proteasome 20S subunit beta 6)
- DAPK1 (death associated protein kinase 1)
- PSMB3 (proteasome 20S subunit beta 3)
- BIRC2 (baculoviral IAP repeat containing 2)
- TFDP1 (transcription factor Dp-1)
- PPP3CC (protein phosphatase 3 catalytic subunit gamma)
- NMT1 (N-myristoyltransferase 1)
- XIAP (X-linked inhibitor of apoptosis)
- MAGED1 (MAGE family member D1)
- PSMB2 (proteasome 20S subunit beta 2)
- CDKN2A (cyclin dependent kinase inhibitor 2A)
- PRKCD (protein kinase C delta)
- BCL2 (BCL2 apoptosis regulator)
- PSMD3 (proteasome 26S subunit, non-ATPase 3)
- YWHAG (tyrosine 3-monooxygenase/tryptophan 5-monooxygenase activation protein gamma)
- PSME1 (proteasome activator subunit 1)
- KPNA1 (karyopherin subunit alpha 1)
- DFFA (DNA fragmentation factor subunit alpha)
- GZMB (granzyme B)
- TJP1 (tight junction protein 1)
- TP63 (tumor protein p63)
- PSMD2 (proteasome 26S subunit ubiquitin receptor, non-ATPase 2)
- DAPK2 (death associated protein kinase 2)
- UBB (ubiquitin B)
- OCLN (occludin)
- LMNB1 (lamin B1)
- PSMA7 (proteasome 20S subunit alpha 7)
- ACIN1 (apoptotic chromatin condensation inducer 1)
- PSMA5 (proteasome 20S subunit alpha 5)
- PSMC2 (proteasome 26S subunit, ATPase 2)
- APIP (APAF1 interacting protein)

Study: PMC7852281
